Organism: Rattus norvegicus
Source: Gene Ontology annotations
Aspect: biological process
Evidence codes: IBA biological aspect of ancestor; IDA direct assay; IEA electronic annotation; IMP mutant phenotype; ISO sequence orthology; ISS sequence or structural similarity

Genes annotated directly (20):
- Add1 (adducin 1): involved in, IMP PMID:18524856
- Alms1 (ALMS1, centrosome and basal body associated protein): involved in, IMP PMID:30385718
- Amph (amphiphysin): involved in, IMP PMID:9348539
- Ap2b1 (adaptor related protein complex 2 subunit beta 1): involved in, IMP PMID:19240038
- Arf1 (ARF GTPase 1): involved in, IMP PMID:8294513
- Bin1 (bridging integrator 1): involved in, IMP PMID:9348539
- Caly (calcyon neuron-specific vesicular protein): involved in, ISS; ISO
- Cav1 (caveolin 1): involved in, IMP PMID:17715130
- Cd63 (Cd63 molecule): involved in, IMP PMID:14660791
- Dab2 (DAB adaptor protein 2): involved in, IDA PMID:19000037; IBA; IEA; ISO
- Dcx (doublecortin): involved in, IMP PMID:22649224
- Dll1 (delta like canonical Notch ligand 1): involved in, ISS; ISO
- Dnm2 (dynamin 2): involved in, IMP PMID:18435821
- Eef2k (eukaryotic elongation factor-2 kinase): involved in, IMP PMID:18045921
- Flot1 (flotillin 1): involved in, IBA; IEA; ISO
- Gpc3 (glypican 3): acts upstream of or within, ISO | involved in, ISS
- Itgb1 (integrin subunit beta 1): involved in, IMP PMID:18577581
- Lrp1b (LDL receptor related protein 1B): involved in, IEA
- Lrp2 (LDL receptor related protein 2): involved in, IMP PMID:10766831; IEA
- Myh9 (myosin, heavy chain 9): involved in, IMP PMID:19340093

Genes annotated directly: involved in, IEA; ISO (5):
Cd14, Clip3, Lrp1, Smpd1, Snca

Genes annotated directly: acts upstream of or within, ISO (5):
- Cbll1 (Cbl proto-oncogene like 1)
- Cd151 (CD151 molecule (Raph blood group))
- Ckap5 (cytoskeleton associated protein 5)
- Mib1 (MIB E3 ubiquitin protein ligase 1)
- Wnt5a (Wnt family member 5A)

Genes annotated directly: involved in, ISO (4):
Apoe, Ccl19, Ppp3ca, Tfr2

Further genes annotated to more specific terms (170):
Abca13, Abca7, Abr, Actn4, Ager, Ahi1, Ahsg, Angpt1, Ankfy1, Ano6, Anxa2, Ap2a1, Ap2m1, Apln, Aplnr, Apoa1, Apoa2, App, Appl1, Appl2, Arap1, Arrb1, Arrb2, Atad1, Axl,
B2m, Bcl2l1, Bcr, Bicd1, Btk, C2, C3, C4a, C4b, Calr, Camk1d, Cav3, Cbl, Ccl2, Ccl21, Ccr7, Cd300lf, Cd36, Cd36l1, Cd47, Cd5l, Cdc42, Cfb, Clec4m, Clec7a,
Cln3, Clu, Colec10, Colec11, Cyba, Dgkd, Dnm1, Dnm1l, Dock2, Drd2, Dtnbp1, Egf, F2rl1, Fcer1g, Fcgr1a, Fcgr2a, Fcgr2b, Fcnb, Fmr1, Fpr2, Gas6, Gata2, Grem1, H1f1, Hamp,
Hfe, Hip1, Hspa8, Ifng, Igg-2a, Igh-6, Il15, Il15ra, Il2rb, Il2rg, Il4, Insr, Itga2, Itgb2, Itsn1, Kif3a, Lbp, Ldlrap1, Lman2, LOC100909977, LOC134481532, LOC134486712, Lrrk2, Lyar, Magi2,
Masp1, Masp2, Mbl1, Mbl2, Mertk, Mex3b, Mff, Mfge8, Mir183, Myo18a, Nckap1l, Nlgn1, Nod2, Nsf, Ntf3, Pard3, Pcsk9, Picalm, Pick1, Pla2g5, Plcg2, Pld2, Plk2, Pparg, Ppp3cc,
Ppt1, Prkaca, Pros1, Ptk2, Ptpn5, Ptprc, Ptprj, Ptx3, Pycard, Rab21, Rab27a, Rab31, Rap1a, Rap1gap, Rapgef1, Sele, Serpine1, Sfrp4, Sftpa1, Sftpd, Sgip1, Sh3gl1, Sirpa, Slc11a1, Snap91,
Sod1, Stap1, Stat3, Syk, Syne1, Synj1, Synj2bp, Tbc1d5, Tf, Tlr2, Tor1a, Trem2, Tsg101, Tub, Tulp1, Vegfa, Vps28, Vtn, Wasl, Wnt3a

GO term: positive regulation of endocytosis
Any process that activates or increases the frequency, rate or extent of endocytosis.
Identifier: GO:0045807
Synonyms: up regulation of endocytosis; up-regulation of endocytosis; upregulation of endocytosis
Parent terms: is a regulation of endocytosis; is a positive regulation of transport; is a positive regulation of cellular component organization
Regulates: positively regulates endocytosis
Child terms with annotated genes: positive regulation of receptor-mediated endocytosis (62); positive regulation of pinocytosis (8); positive regulation of phagocytosis (95); positive regulation of synaptic vesicle endocytosis (13); positive regulation of ubiquitin-dependent endocytosis (2); positive regulation of caveolin-mediated endocytosis (3)
